# proximal symphalangism

Organism: Xenopus laevis
Source: Alliance of Genome Resources disease annotations
Evidence codes: IEA electronic annotation

A syndrome that is characterized by ankylosis of the proximal interphalangeal joints, carpal and tarsal bone fusion, and conductive deafness.

Associated genes (2):
- nog.S (noggin S homeolog): implicated via orthology, IEA based on NOG (Hsa)
- nog.L (noggin L homeolog): implicated via orthology, IEA based on NOG (Hsa)

Further genes annotated to more specific terms (2):
gdf5.S, gdf5.L

Identifier: DOID:0050788
Synonyms: Cushing's symphalangism; Cushing symphalangism; hereditary absence of proximal interphalangeal joints; hereditary absence of the proximal interphalangeal joints; Strasburger-Hawkins-Eldridge-Hargrave-McKusick syndrome; Strasburger-Hawkins-Eldridge syndrome
Parent terms: is a autosomal dominant disease; is a bone disease; is a syndrome; is a arthropathy
Child terms with annotated genes: proximal symphalangism 1 (2); proximal symphalangism 2 (2)
